Organism: Drosophila melanogaster
Source: FlyBase gene groups

Members (1):
- Inos (myo-inositol-1-phosphate synthase)

Gene group: Intramolecular lyases (INTL)
Identifier: FBgg0000807
Parent terms: subgroup of Isomerases (ISO)
